# maintenance of protein localization in organelle

Organism: Homo sapiens
Source: Harmonizome dataset GO Biological Process Annotations
Set type: biological process
Association: gene-biological process associations from curated gene annotations
Measurement: association by literature curation

Any process in which a protein is maintained in a specific location a specific location on or in an organelle, and is prevented from moving elsewhere. Encompasses establishment of localization in the membrane or lumen of a membrane-bounded organelle. (Gene Ontology, GO_0072595)

Genes (24):
- GRIK5 (glutamate ionotropic receptor kainate type subunit 5)
- PDIA2 (protein disulfide isomerase family A member 2)
- PDIA3 (protein disulfide isomerase family A member 3)
- SUPT7L (SPT7 like, STAGA complex subunit gamma)
- ANKRD13C (ankyrin repeat domain 13C)
- KDELR1 (KDEL endoplasmic reticulum protein retention receptor 1)
- SUN1 (Sad1 and UNC84 domain containing 1)
- ARL2BP (ARF like GTPase 2 binding protein)
- NR5A1 (nuclear receptor subfamily 5 group A member 1)
- TOPORS (TOP1 binding arginine/serine rich protein, E3 ubiquitin ligase)
- HSPA5 (heat shock protein family A (Hsp70) member 5)
- GPAA1 (glycosylphosphatidylinositol anchor attachment 1)
- BBS4 (Bardet-Biedl syndrome 4)
- PML (PML nuclear body scaffold)
- TAF8 (TATA-box binding protein associated factor 8)
- SUN2 (Sad1 and UNC84 domain containing 2)
- KDELR2 (KDEL endoplasmic reticulum protein retention receptor 2)
- OS9 (OS9 endoplasmic reticulum lectin)
- SYNE1 (spectrin repeat containing nuclear envelope protein 1)
- BCL3 (BCL3 transcription coactivator)
- KDELR3 (KDEL endoplasmic reticulum protein retention receptor 3)
- ARL2 (ARF like GTPase 2)
- TAF3 (TATA-box binding protein associated factor 3)
- MORC3 (MORC family CW-type zinc finger 3)

Link: http://amigo.geneontology.org/amigo/term/GO:0072595
